Organism: Homo sapiens
Source: ChEA3, GTEx co-expression library
Content: the 300 genes whose expression follows the factor's most closely across GTEx samples

Co-expressed genes (300):
ZNF780B, ZNF248, ZNF37A, ZNF594, ZNF585B, BIVM, ZNF302, ZNF112, ZNF493, ZNF528, RPAP2, ZSCAN30, SPIN3, ZNF285, CROCCP3, TNRC6A, ZNF547, RBM4B, ZSCAN26, ZNF549, ZNF781, SUPT7L, KCTD6, PNISR, RIC3,
ZNF540, ZNF785, ZNF37BP, ZNF334, ZNF320, ZNF404, DTX3, VN1R1, ZNF132, ZNF551, MTERF4, ZNF418, SLC2A11, RBFADN, ANKS6, MTERF2, POGZ, HECTD4, DROSHA, ZNF793, RBFOX2, ZNF30, SLC25A27, C2CD5, EPM2AIP1,
TRMT9B, ZNF154, LUC7L3, ZBTB41, ATN1, TPCN1, ZNF175, ZNF419, SNRNP70, DFFB, URGCP, USP22, ZBED8, TMEM120B, ZNF32-AS1, ZNF638, PTGR3, ZNF510, CRELD1, MATCAP1, CTBP1, SH2B1, ZNF253, ZNF776, ING5,
ZNF133, ZNF181, TBCK, MAMDC4, ZNF606, TMEM161B-DT, MKRN7P, SMG1P7, TSC1, TRIM52, LINC00665, ZC3H7B, ZFP37, ZNF862, GRM6, NEURL4, RNF170, ZNF337, ZNF542P, GGT7, HSF4, GPRASP1, ZNF497, ZNF721, ZNF772,
TBC1D24, ZNF626, ZNF471, MRPS25, ZNF91, MZF1, ADAM20P1, ZNF382, LINC02693, TAS2R4, ZGLP1, TIA1, JRK, USP45, EIF4A2, L3MBTL1, SYNE1, ZNF182, TOGARAM1, MIR4453HG, NBEA, PPIP5K1, MICAL3, TTC3, WDR6,
NINL, ZNF566, MSANTD2, SOX12, ZNF582-DT, PAN2, VARS2, FGF17, ZNF74, GATAD2A, ZNF251, SMCR5, ARMCX2, KCNC3, RTL5, WSCD2, ZFP14, ANKS3, ZNF585A, AGK, HERC2, KLHL3, GPALPP1, TRIM68, LRRC74BNL,
TUBGCP4, CCNL2, GOLGA8A, CAPRIN2, ZNF732, ZNF75A, RGS11, ANKRD26, PPP1R3E, KLHL22, ZNF814, MTCL2, TUBGCP6, GNB3, ARPC2, TLE2, EML5, ZNF211, PRRT2, LINC01089, ZNF767P, ALS2, BRICD5, PCLO, SYNE4,
ZNF157, LINC01772, CUL7, PCMTD2, RALGPS1, OSGEP, MAPK8IP3, IRGQ, ZNF436-AS1, STXBP5L, RAD52, ZBTB46, ACVR2B, GDNF-AS1, ZNF286A, ZNF260, ABCB8, TTC28-AS1, TMEM25, SYT14, RSAD1, FOCAD, MAP3K12, RGS17, MCF2L,
ZFP2, ZNF135, KIAA1614, TAS2R14, CPLANE1, DISP2, SLC10A5, ZNF827, VSX1, UBAP1L, NPIPA1, XKR7, ZNF702P, ABCC10, PRRC2B, CCNP, FRMPD3, AKT2, RAD51-AS1, AFG3L1P, MYT1, LINC02449, GRIN2C, PHC1, ZNF875,
ZC3H8, ZNF671, ZNF491, CTDP1, ZFP62, PKD1, KHDC1, VPS45, UQCC1, PGBD1, PSPN, STARD4-AS1, GATD1, ZNF83, DDX17, KMT5B, MTCL1, ZNF283, FIZ1, ZNF517, SALL2, CAPS2, ZNF23, ZNF835, RING1,
CAPN10-DT, CHIC2, KLC2, MRNIP, CXCL16, CRTC1, ACAP3, PCDHA2, ICA1L, CRYGS, TMEM145, UNC80, CLDN12, FASTK, TLE5, SMARCAD1, BAZ1A, TMEM178A, FAM219B, CLVS2, HEATR6, KRABD4, CELSR3, ZFP30, ZNF879,
TMC2, NREP, ARVCF, DRC4, RWDD3, ANKRD52, SPTBN4, SRRM3, ZNF177, GNPDA2, ZNF461, RNF215, SRRM4, C10orf95-AS1, MXD4, ADAM22, MISO1, HNRNPA1L2, GPR148, KCNK9, TIGD7, ZNF682, IFT80, PRMT2IP, PCNX2

Transcription factor: ZNF605 (zinc finger protein 605)
